Gene list: Pyoderma gangrenosum
Species: Homo sapiens
Database: Enrichr library Rare Diseases GeneRIF ARCHS4 Predictions
Set type: genes associated with a disease
Resource: https://www.ncbi.nlm.nih.gov/gene/about-generif

Genes (200):
STAT6, IL6R, TOM1, HCLS1, ARHGAP45, SIRPA, SIRPB1, CLEC5A, MGAT1, SMAP2, SIGLEC9, CFP, HCK, FMNL1, NFAM1, NCF1, NCF1B, VASP, HLA-E, FCER1G, STXBP2, IFI30, PIK3AP1, ARHGAP30, SIGLEC1,
FCGR3A, AQP9, CLEC4E, LILRA6, AMPD3, PLCB2, ADA2, CYTH4, ARRB2, NCF1C, GMIP, NLRC4, NCKAP1L, ADCY7, IL17RA, LAPTM5, CXCL16, IFNGR2, SYK, MS4A7, CTSZ, EHBP1L1, CD163, VAV1, ELF4,
CYTH1, LSP1, FCGRT, ADGRE5, TGFB1, MYO1G, LILRA5, IGSF6, SLC15A3, CEBPB, CD300E, IRF1, SIGLEC5, RAB7B, EMILIN2, CCR1, RASGRP4, SHKBP1, LCP2, STX11, ALOX5, RIN3, MX2, GRN, IL1B,
GPR84, HRH2, CTSS, LILRB4, ARHGAP4, BCL3, LILRB2, RASSF5, NOD2, VSIR, SLC11A1, CSF1R, ITGAM, SH3BP1, TLR4, TNIP1, GPSM3, NPL, PIK3R5, ACSL1, THEMIS2, HK3, FCN1, CD4, CORO1A,
PTPRE, LCP1, RNF19B, MYO1F, CAPG, AC018755.18, HLA-A, PLEKHO2, TYMP, LILRA1, PRKCD, MAN2B1, NCF2, IL10RA, NCF4, CXCL3, WAS, LILRA2, IRF5, TCIRG1, CD53, NINJ1, EFHD2, EVI2B, LILRB3,
RHOG, TLR2, CCRL2, CYBA, FPR1, AOAH, MPEG1, LITAF, ITGAX, CHST11, SELPLG, PTAFR, TREM1, SBNO2, CCR5, PLBD1, SLC43A2, C5AR1, APOBR, LGALS9, SPI1, TNFRSF14, C3AR1, CD68, CYBB,
ARHGAP27, PLAUR, UNC93B1, PARVG, DOCK2, CD14, ARHGAP9, LILRB1, TYROBP, SIRPB2, AP5B1, SLC7A7, CD300LB, SQOR, OSCAR, ADORA2A, EHD1, TNFRSF1B, NADK, RPS6KA1, GLIPR2, LYN, CLEC7A, TNFAIP2, DPEP2,
GNAI2, ZC3H12A, ARAP1, ADAM8, RELT, FGR, ADGRE2, TLR8, CSF2RB, PLEKHO1, MYO9B, IRAK3, AIF1, FERMT3, TBXAS1, PSAP, LRRC25, DOK3, SIGLEC14, PILRA, PPP1R18, CORO7, HLA-B, PLEK, PPM1M
